# proton-transporting two-sector ATPase complex, catalytic domain

Organism: Xenopus laevis
Source: Gene Ontology annotations
Aspect: cellular component
Evidence codes: IEA electronic annotation

A protein complex that forms part of a proton-transporting two-sector ATPase complex and catalyzes ATP hydrolysis or synthesis. The catalytic domain (F1, V1, or A1) comprises a hexameric catalytic core and a central stalk, and is peripherally associated with the membrane when the two-sector ATPase is assembled.

Genes annotated directly (2):
- atp6v1e1.S (ATPase, H+ transporting, lysosomal 31kDa, V1 subunit E1 S homeolog): part of, IEA
- atp6v1e1.L (ATPase, H+ transporting, lysosomal 31kDa, V1 subunit E1 L homeolog): part of, IEA

Further genes annotated to more specific terms (14):
atp6v1f.L, atp6v1c1.S, atp6v1c2.S, atp6v1al.L, atp6v1c2.L, atp6v1c1.L, atp6v1b1.L, atp6v1a.S, atp6v1a.L, atp6v1h.L, atp6v1f.S, atp6v1b2.S, atp6v1h.S, atp6v1b2.L

Identifier: GO:0033178
Parent terms: is a membrane protein complex; part of proton-transporting two-sector ATPase complex
Child terms with annotated genes: proton-transporting V-type ATPase, V1 domain (14)
